Organism: Homo sapiens
Source: Harmonizome dataset HPO Gene-Disease Associations
Set type: phenotype
Association: gene-phenotype associations by mapping disease genes to disease phenotypes
Measurement: association by data aggregation

Genes (7):
- ADGRG1 (adhesion G protein-coupled receptor G1)
- HSD17B4 (hydroxysteroid 17-beta dehydrogenase 4)
- MCOLN1 (mucolipin TRP cation channel 1)
- PHGDH (phosphoglycerate dehydrogenase)
- PLP1 (proteolipid protein 1)
- PSAP (prosaposin)
- SOX10 (SRY-box transcription factor 10)

Gene set: cerebral dysmyelination
Defective structure and function of myelin sheaths of the white matter of the brain. (Human Phenotype Ontology, HP_0007266)
Link: http://compbio.charite.de/hpoweb/showterm?id=HP:0007266
